Recurrent respiratory papillomatosis
Homo sapiens, Enrichr library Rare Diseases GeneRIF Gene Lists

Set type: genes associated with a disease
Resource: https://www.ncbi.nlm.nih.gov/gene/about-generif

Genes (39):
- KIR2DS3 (killer cell immunoglobulin like receptor, two Ig domains and short cytoplasmic tail 3)
- TAP1 (transporter 1, ATP binding cassette subfamily B member)
- CD274 (CD274 molecule)
- HLA-DQB1 (major histocompatibility complex, class II, DQ beta 1)
- BAK1 (BCL2 antagonist/killer 1)
- HLA-A (major histocompatibility complex, class I, A)
- KIR2DP1 (killer cell immunoglobulin like receptor, two Ig domains pseudogene 1)
- KIR2DS5 (killer cell immunoglobulin like receptor, two Ig domains and short cytoplasmic tail 5)
- KIR2DL1 (killer cell immunoglobulin like receptor, two Ig domains and long cytoplasmic tail 1)
- TMC6 (transmembrane channel like 6)
- IL2 (interleukin 2)
- KIR3DS1 (killer cell immunoglobulin like receptor, three Ig domains and short cytoplasmic tail 1)
- HLA-B (major histocompatibility complex, class I, B)
- RAC1 (Rac family small GTPase 1)
- CCL22 (C-C motif chemokine ligand 22)
- KIR3DL3 (killer cell immunoglobulin like receptor, three Ig domains and long cytoplasmic tail 3)
- FOXP3 (forkhead box P3)
- KIR2DL3 (killer cell immunoglobulin like receptor, two Ig domains and long cytoplasmic tail 3)
- HLA-DQA1 (major histocompatibility complex, class II, DQ alpha 1)
- IFNG (interferon gamma)
- STAT5A (signal transducer and activator of transcription 5A)
- CTNNB1 (catenin beta 1)
- KIR2DL5A (killer cell immunoglobulin like receptor, two Ig domains and long cytoplasmic tail 5A)
- KIR3DL1 (killer cell immunoglobulin like receptor, three Ig domains and long cytoplasmic tail 1)
- HLA-DRB1 (major histocompatibility complex, class II, DR beta 1)
- TP53 (tumor protein p53)
- EGFR (epidermal growth factor receptor)
- KIR2DL4 (killer cell immunoglobulin like receptor, two Ig domains and long cytoplasmic tail 4)
- HLA-C (major histocompatibility complex, class I, C)
- KIR3DL2 (killer cell immunoglobulin like receptor, three Ig domains and long cytoplasmic tail 2)
- KIR3DP1 (killer cell immunoglobulin like receptor, three Ig domains pseudogene 1)
- CCL17 (C-C motif chemokine ligand 17)
- KIR2DS4 (killer cell immunoglobulin like receptor, two Ig domains and short cytoplasmic tail 4 (gene/pseudogene))
- PDCD1LG2 (programmed cell death 1 ligand 2)
- PDCD1 (programmed cell death 1)
- KIR2DL2 (killer cell immunoglobulin like receptor, two Ig domains and long cytoplasmic tail 2)
- KIR2DS1 (killer cell immunoglobulin like receptor, two Ig domains and short cytoplasmic tail 1)
- IL36G (interleukin 36 gamma)
- KIR2DS2 (killer cell immunoglobulin like receptor, two Ig domains and short cytoplasmic tail 2)
